Organism: Mus musculus
Source: miEAA, miRBase Seed family mature

microRNAs (1):
mmu-miR-6964-3p

microRNA set: UUCUUGU
